Transcription factor: NR0B2 (nuclear receptor subfamily 0 group B member 2)
Species: Homo sapiens
Database: TFLink, small- and large-scale evidence

Targets (9):
- ABCB11 (ATP binding cassette subfamily B member 11)
- APOC3 (apolipoprotein C3)
- CYP27A1 (cytochrome P450 family 27 subfamily A member 1)
- CYP7A1 (cytochrome P450 family 7 subfamily A member 1)
- CYP8B1 (cytochrome P450 family 8 subfamily B member 1)
- E2F1 (E2F transcription factor 1)
- G6PC1 (glucose-6-phosphatase catalytic subunit 1)
- PCK2 (phosphoenolpyruvate carboxykinase 2, mitochondrial)
- PTGS2 (prostaglandin-endoperoxide synthase 2)
